CENPA (centromere protein A)
Homo sapiens, ChEA3 tissue library, fibroblast

Content: genes co-expressed with the factor in samples of this tissue

Co-expressed genes (300):
CLXN, PSMA6P2, RP11-443I9.1, TRMT112P6, AC006978.6, AC016700.4, HNRNPA1P63, AL360294.1, ANP32BP1, HPRT1, STAG3L2, APOC4-APOC2, ZNF619, AP4S1, PEX1, RP4-725G10.3, MLPH, LRATD1, CTD-2186M15.1, MMD, CCNI, OR6R2P, PTGES3P1, NRP2, SAMD11,
PFDN2, TIMM10B, ABCB9, SETP22, KTN1, CD33, TRIM69, DBI, SLC30A3, SLC30A6, SETP3, GSTZ1, COX6B2, TRIM66, MRPL20, TUBA4A, RCC1, RP11-2I17.1, UBA52, TMEM69, ETV5, MFF, P2RX4, TRPC3, UQCC1,
RNF216P1, ZMAT2, NME6, RP11-745O10.4, CDCA8, CCNA2, NPAP1, PTGES2, RPS4XP1, ZNF470, FBXO27, TIMELESS, ZBED8, RBM17, OPA3, TMEM40, CFHR1, MTHFD1L, ISY1, EIF2B4, BCL2L15, MUTYH, TOGARAM2, RAB26, CP,
SLC12A8, PTGES3L, HJURP, BIRC5, TREX2, RAX2, NUSAP1, KIF20B, NUF2, GPAT4, RPH3AL, SMIM12, PLK1, ARFRP1, TPSB2, PRPF19, LCN12, DEPDC1, SACK1D, DSN1, MANEAL, MRE11, GNB1L, TRIM54, CACNA1F,
CKS2, CCNB1, UBE2C, AFG2A, RUMY1, UNC79, COX7C, SOBP, PBK, CDCA2, MCM5, P2RX5-TAX1BP3, CDC20, TPX2, FUZ, HMMR, RNASEH2C, POFUT4, MAD2L1, AURKA, NCAPG, PRC1, CDHR4, GINS2, CDK1,
CKAP2, GTSE1, ARL6IP1, ANKRD35, SHCBP1, NDC80, USP1, CEP55, ECT2, CKAP2L, CIP2A, DLGAP5, TOP2A, SGO1, FFAR1, SPP2, ARHGAP11A, SPEN, SORD2P, HMGB2, SMC4, POLR2J2, PIMREG, PSRC1, PKD1P6,
FANCI, KNSTRN, TRIP13, KIF11, SGO2, EMC10, STK32C, KIF2C, MRPL14, NALF1, GABRQ, KNL1, RACGAP1, CTB-50L17.14, DNAJC9, TROAP, KIF4A, MELK, SLC25A34, PEX26, SPAG5, BTG3, SUCLG1, CENPF, TBXAS1,
MGME1, NCAPH, TSNAX, DOCK8, MCUR1, OIP5, FREM2, TTK, KIF18A, RHNO1, BRIX1, POC1A, CDCA3, COX5A, ASPM, KIF23, PGAM1, AFMID, KIF20A, BUB1, KPNA2, BORA, THG1L, PTK6, CCNB2,
TAF2, KIF22, BUB1B, TACC3, RRM2, CKS1B, RAB5IF, POP5, IQGAP3, ANLN, AURKB, PLK4, FAM78A, MZT1, TRMT6, TMEM97, ACD, C2orf69, CCNF, TMPO, TRIM36, EIF3K, RP11-617J18.1, ACTMAP, CENPE,
CYP4B1, FBXO45, SKA3, TCIRG1, GPAT3, GEN1, NFS1, ERCC6L, DEK, CENPI, DBF4, NEK2, DEPDC1B, TUBB4B, DDX39A, KIF14, SUV39H1, CDC6, KIF15, KMT5A, ZWINT, FANCG, GNG7, RP11-730A19.5, SLC22A11,
SPC24, TRIM14, MKI67, MCM7, CYP3A43, ZFYVE26, RFC3, NEIL3, C4orf46, TUBA1B, SCLT1, DHFR, PTGDR2, RFC2, CDKN3, GAS2L3, LYAR, CSE1L, SMC6, AC073551.1, NCAPG2, UBE2T, SPTSSA, CDCA5, CENPN,
RAD51, SEPTIN9, TMEM17, SLC19A3, PRR11, RAD51AP1, C7orf25, TYMS, METRN, TUBA1C, ZNF726, NDUFA10, MYEOV, FOXN3, TCF19, RP3-403A15.5, HNRNPR, DIAPH3, NSD2, CCDC34, FEN1, SMC2, USP13, APOBEC3B, CENPO
